Compounds and their targets, Probes & Drugs
Organism: Homo sapiens
Each line gives the genes, then the name.

MAPK10 (biochemical pActivity 8.8); MAPK14 (biochemical pActivity 10.11) -> PD007400
MAPK10 (cellular pActivity 5.53); MAPK8 (cellular pActivity 5.53); MAPK9 (cellular pActivity 5.53) -> IQ-1S
MAPK10 (covalent; biochemical pActivity 6.7); MAPK14 (covalent; biochemical pActivity 5.23) -> PD135027
MAPK10 (covalent; biochemical pActivity 8.4); MAPK14 (covalent; biochemical pActivity 7.59) -> PD135062
MAPK10 (covalent; biochemical pActivity 8.52); MAPK14 (covalent; biochemical pActivity 6.66) -> PD135056
MAPK10 (covalent; biochemical pActivity 8.52); MAPK14 (covalent; biochemical pActivity 7.0) -> PD135063
MAPK10 (covalent; biochemical pActivity 8.52); MAPK14 (covalent; biochemical pActivity 8.52) -> PD135060
MAPK10 (covalent; biochemical pActivity 8.7); MAPK14 (covalent; biochemical pActivity 8.52) -> PD135057
MAPK10 (covalent; biochemical pActivity 9.22); MAPK14 (covalent; biochemical pActivity 9.1) -> PD135065
MAPK10 (inhibitor); MAPK9 (inhibitor); MAPK8 (inhibitor) -> NP-51
MAPK10 (inhibitor, modulator; drug target); MAPK9 (modulator); MAPK8 (modulator) -> D-JNKI-1
MAPK10 (inhibitor; biochemical pActivity 6.23) -> PD006761
MAPK10 (inhibitor; biochemical pActivity 7.4); MAPK9 (inhibitor; biochemical pActivity 6.84); MAPK8 (biochemical pActivity 6.19) -> JNK2_3 COV56d
MAPK10 (inhibitor; biochemical pActivity 7.4); YES1 (biochemical pActivity 5.11); ABL1 (biochemical pActivity 4.96) -> J30-8
MAPK10 (inhibitor; biochemical pActivity 7.68); MAPK9 (biochemical pActivity 5.66) -> JNK3-IN-8
MAPK10 (inhibitor; biochemical pActivity 8.22); MAPK8 (inhibitor; biochemical pActivity 7.21); MAPK9 (inhibitor; biochemical pActivity 8.15) -> CC-930
MAPK10 (inhibitor; covalent; biochemical pActivity 9.12); MAPK8 (biochemical pActivity 8.81); MAPK9 (biochemical pActivity 8.7) -> JNK-IN-7
MAPK10 (inhibitor; drug target) -> Brimapitide
MAPK11 (biochemical pActivity 5.46); MAPK14 (inhibitor; biochemical pActivity 6.96; drug target) -> SD-0006
MAPK11 (biochemical pActivity 6.26); 1A (biochemical pActivity 4.34); MAPK14 (biochemical pActivity 6.89) -> p38 MAP Kinase Inhibitor IV
MAPK11 (biochemical pActivity 7.77; cellular pActivity 7.77); TNF (biochemical pActivity 7.42); MAPK14 (inhibitor; biochemical pActivity 9.7; cellular pActivity 8.38) -> FS-694
MAPK11 (cellular pActivity 7.31); MAPK14 (cellular pActivity 7.6) -> NR-7h
MAPK11 (inhibitor; biochemical pActivity 5.87); MAPK14 (biochemical pActivity 5.79; cellular pActivity 6.44) -> RO1160347-001
MAPK11 (inhibitor; biochemical pActivity 6.12); MAPK14 (inhibitor; biochemical pActivity 5.89; cellular pActivity 6.82) -> RO1154641-001
MAPK11 (inhibitor; biochemical pActivity 6.16); MAPK14 (biochemical pActivity 6.02; cellular pActivity 6.7) -> RO3201196-000
MAPK11 (inhibitor; biochemical pActivity 6.23); MAPK14 (inhibitor; biochemical pActivity 7.19); MAPKAPK2 (inhibitor; biochemical pActivity 7.19) -> GSK1917008A
MAPK11 (inhibitor; biochemical pActivity 6.95); MAPK14 (inhibitor; biochemical pActivity 6.01; cellular pActivity 7.4) -> RO1164194-001
MAPK13 (biochemical pActivity 9.19); MAPK14 (inhibitor; biochemical pActivity 9.19) -> PMID22521646C12
MAPK13 (cellular pActivity 5.94); MAPK14 (cellular pActivity 6.52) -> SJF-6685
MAPK13 (cellular pActivity 6.68); VHL (cellular pActivity 5.46); MAPK14 (cellular pActivity 7.34) -> SJF-6683
MAPK13 (cellular pActivity 7.29); MAPK14 (cellular pActivity 7.4); VHL (cellular pActivity 7.4) -> SJF-6693
MAPK13 (inhibitor; biochemical pActivity 6.64); MAPK14 (inhibitor; biochemical pActivity 5.44); RAF1 (biochemical pActivity 6.1) -> MAPK13-IN-1
MAPK14 (biochemical pActivity 4.06); MAPK10 (biochemical pActivity 5.61) -> PD056577
MAPK14 (biochemical pActivity 4.37); FABI (biochemical pActivity 5.17) -> PD096039
MAPK14 (biochemical pActivity 4.48) -> PD158541
MAPK14 (biochemical pActivity 4.52); SMO (cellular pActivity 7.91) -> PD243732
MAPK14 (biochemical pActivity 4.65); ERBB3 (inhibitor; biochemical pActivity 5.74) -> RO1153427-001
MAPK14 (biochemical pActivity 4.66); SMO (cellular pActivity 7.4) -> PD243339
MAPK14 (biochemical pActivity 4.74); PIK3CA (biochemical pActivity 6.89); MAPK1 (biochemical pActivity 4.73) -> D 106669
MAPK14 (biochemical pActivity 4.76); MAPK10 (biochemical pActivity 4.65) -> PD211293
